CAPN7 (Homo sapiens): relations recorded in curated interaction databases

CAPN7 interacts with ADI1 (BioGRID) [PMID 35831314]; ARNT2 (IntAct/BioGRID) [PMID 32296183]; AXIN2 (IntAct/BioGRID) [PMID 32296183]; CEP63 (IntAct/BioGRID) [PMID 32296183]; CFAP184 (BioGRID) [PMID 33961781]; CGAS (BioGRID) [PMID 30471916]; CHMP4B (IntAct/BioGRID) [PMID 26496610]; CTBP2 (IntAct/BioGRID) [PMID 32296183]; DYNC1I2 (BioGRID) [PMID 28718761]; EEA1 (IntAct) [PMID 24953135]; EGFR (IntAct) [PMID 24953135]; EGLN3 (IntAct) [PMID 17986458]; FSCN1 (BioGRID) [PMID 35831314]; FYN (BioGRID) [PMID 36736316]; GOLGA2 (IntAct/BioGRID) [PMID 32296183]; HTRA2 (IntAct/BioGRID) [PMID 31617661]; IFT88 (IntAct/BioGRID) [PMID 32296183]; IMMP1L (IntAct/BioGRID) [PMID 31617661]; ISG15 (BioGRID) [PMID 34599178]; IST1 (IntAct/BioGRID) [PMID 20849418, 24953135, 25416956]; LAMP1 (IntAct) [PMID 24953135]; MAD1L1 (IntAct/BioGRID) [PMID 32296183]; MAGED1 (IntAct/BioGRID) [PMID 32296183]; MDM4 (IntAct/BioGRID) [PMID 25416956]; NTRK1 (BioGRID) [PMID 25921289].
CAPN7 interacts with PCK2 (BioGRID) [PMID 35831314]; PPP1R13B (IntAct/BioGRID) [PMID 32296183]; PRPSAP1 (IntAct/BioGRID) [PMID 32296183]; PTGES3 (BioGRID) [PMID 33961781]; RNF31 (BioGRID) [PMID 27545878]; TLE3 (BioGRID) [PMID 35831314]; TNFAIP1 (IntAct/BioGRID) [PMID 25416956, 32296183]; TRIM27 (IntAct/BioGRID) [PMID 32296183]; UBL7 (IntAct/BioGRID) [PMID 25416956]; VHL (IntAct/BioGRID) [PMID 17986458]; ZBTB9 (IntAct/BioGRID) [PMID 25416956]; ZFYVE19 (IntAct/BioGRID) [PMID 25416956]; ZNF655 (IntAct/BioGRID) [PMID 32296183].